Organism: Homo sapiens
Source: DSigDB
Evidence: approved drug, PubChem bioassay activity

Targets (25):
- PADI4 (peptidyl arginine deiminase 4)
- MCOLN3 (mucolipin TRP cation channel 3)
- DRD1 (dopamine receptor D1)
- SLC6A3 (solute carrier family 6 member 3)
- KCNQ1 (potassium voltage-gated channel subfamily Q member 1)
- NFE2L2 (NFE2 like bZIP transcription factor 2): Potency 18.8336 uM
- DRD2 (dopamine receptor D2)
- TSHR (thyroid stimulating hormone receptor)
- ESR1 (estrogen receptor 1): Potency 0.6682 uM
- HSPB1 (heat shock protein family B (small) member 1): Ratio Potency (uM) 12.5557 uM
- PKM (pyruvate kinase M1/2): Potency 14.1254 uM
- HCRTR1 (hypocretin receptor 1)
- SLC12A5 (solute carrier family 12 member 5)
- SMN2 (survival of motor neuron 2, centromeric): Potency 12.5893 uM
- NPSR1 (neuropeptide S receptor 1): Potency 3.1623 uM
- MAPT (microtubule associated protein tau): Potency 11.2202 uM
- AHR (aryl hydrocarbon receptor): Potency 0.7079 uM; Potency 10.5909 uM; AhR Potency (uM) 12.3481 uM
- VDR (vitamin D receptor): Potency 35.4813 uM
- ATAD5 (ATPase family AAA domain containing 5): ATAD5 Potency (uM) 1.18832 uM; Potency 1.3333 uM
- OXTR (oxytocin receptor)
- NPC1 (NPC intracellular cholesterol transporter 1): Potency 0.5012 uM
- TP53 (tumor protein p53): Potency 5.9557 uM; Ratio Potency (uM) 9.7148 uM; Potency 12.5893 uM
- AR (androgen receptor): Potency 13.9608 uM
- CYP19A1 (cytochrome P450 family 19 subfamily A member 1): Potency 19.7202 uM
- CYP3A4 (cytochrome P450 family 3 subfamily A member 4): Potency 7.9433 uM

Compound: NITAZOXANIDE
